Transcription factor: ZNF317 (zinc finger protein 317)
Species: Homo sapiens
Database: ChEA3 tissue library, retina
Content: genes co-expressed with the factor in samples of this tissue

Co-expressed genes (300):
PSEN1, ZNF473, MTMR8, NFATC1, EIF3C, CTD-2331H12.5, ZNF468, FBXO7, RPL26, ATXN1L, WWC1, PROSER2, EIF3D, ZNF57, TMC6, MORC2, XBP1, ARFGEF2, SEC23B, ZNF18, MIEF1, KDM4A, RNF114, RNF185, YES1P1,
L3MBTL2, ZNF845, NSFL1C, TGIF2-RAB5IF, DERL1, FOXO4, VPS16, SUPT6H, TMLHE, SF3A1, GPR107, CLCN5, ZZEF1, N4BP1, PIP4K2C, ABCB7, SMG8, SMYD5, ZSCAN32, RHOF, ARMC7, ITCH, NEU1, ERGIC3, ZNF416,
MST1R, NATD1, PIGN, CTC-559E9.6, RSAD1, MBD1, DERL2, NKPD1, TM9SF4, NEDD4L, NXN, ST13, SMOX, ZNF222, SPINT2, VAT1, LOC102724560, ATMIN, GPX4, SLC12A7, KCTD14, CSNK2A1, RBBP9, SLC3A2, GGA2,
CDK16, CTNS, STX8, HYOU1, NAGA, MYO1D, ADNP2, HSPA5, ZC3H7B, HM13, NMT1, RPRD1B, MRPL45, TRAPPC2L, ZFAND3, AMBRA1, ZNF816, RP11-572P18.1, HMOX1, UBE2G1, COX7A2L, ZNF227, TMX2, PISD, FECH,
ZDHHC9, SYMPK, SLC5A3, UBN1, PQBP1, SLC39A6, AAR2, VPS26C, COQ9, ALAS1, TMEM147, YIPF1, DRG2, SLC7A5, SYS1, TMEM52, BAG6, ISYNA1, TMEM268, AP1G1, RTCB, ACAA2, AP2B1, PATL1, AXIN2,
RP4-539M6.19, KARS1, NFE2L1, CMIP, SMCR8, OSGIN1, SLC16A5, MED12, TOP3A, YTHDF1, MBP, LSR, ZNRF3, ADIPOR2, STK40, HERPUD1, UXT, TBC1D20, SAP30BP, WDR81, PRUNE1, METTL16, SLC46A1, MAST3, UAP1L1,
STT3B, MTMR3, ERP44, PRR14L, APP, BRD2, CTD-2331H12.8, PLAGL2, ZCCHC14, RPN1, KIAA0930, ADM2, CH507-9B2.5, RPN2, C19orf38, NUDT7, CDK5RAP1, ARMCX5, WSCD1, CENPBD1P, ZNF600, AARS1, ESCO1, ACOT8, ZCCHC3,
ZNF324, SPATC1, ELP2, ASLP1, RNFT1, GABARAP, ZNF235, EIF3H, KAT14, LRRC3, UBA1, SNX8, TRIM26, ARHGEF34P, IST1, SEC24C, KCNS1, EXOC7, CCT4P2, OPLAH, BLTP2, RBBP8, PI4KA, ANO9, ZNF304,
RPL19, PPP2R5A, SPIRE1, DNM2, TBL1X, DRICH1, STARD3, NEURL3, CDC42BPB, ZNF778, GZF1, HSD17B4, CTC-435M10.3, PCBD1, AHCY, RP11-402G3.5, CCDC97, ITM2C, CILP2, CNN2P1, TSC2, TTLL13, TULP2, LONP2, CPEB2,
FAM53C, UBB, HS1BP3, RPS23P6, RPL39, GNS, DESI2, DRAM2, BCL2L1, SND1, MED26, STXBP2, RP11-28B23.1, SIN3B, TEX2, SRRD, GNPDA1, ZFYVE1, ANKHD1-EIF4EBP3, TRIM47, DHX34, HSBP1L1, OTUB2, TAB1, EXOC3,
MLX, ERCC1, PDIA5, PTPRH, PRPF19, PKD1L3, NKRF, MANF, FMNL2, AKIRIN1, DUSP16, WWP2, STYXL1, STK24, RPS4X, AC005682.6, SKIC2, SLC26A11, OSBP, CYBA, PANK2, ZNF137P, ST6GALNAC4, TMEM135, AKAP10,
UBE4B, TP53TG5, EFTUD2, RPL41, CCDC120, CABIN1, RPL23AP2, OSER1, RP11-468E2.1, GID4, ADRA1D, DENND1C, RPL9P8, TM9SF2, RAB19, HOXD8, RIOK3, RHOD, RAB11FIP1, NPC1, RHOQ, HSD17B10, ZNF211, TRPC4AP, EPB41L4B
